Organism: Homo sapiens
Source: DisGeNET, all sources
Class: Pathologic Function

Score 0.1 to 0.3 (34):
- ALPL (alkaline phosphatase, biomineralization associated)
- AGA (aspartylglucosaminidase)
- AGXT (alanine--glyoxylate aminotransferase)
- ATP7B (ATPase copper transporting beta)
- CCND1 (cyclin D1)
- SCARB2 (scavenger receptor class B member 2)
- COL1A1 (collagen type I alpha 1 chain)
- GBA1 (glucosylceramidase beta 1)
- GK (glycerol kinase)
- GNAS (GNAS complex locus)
- HNRNPA1 (heterogeneous nuclear ribonucleoprotein A1)
- HNRNPA2B1 (heterogeneous nuclear ribonucleoprotein A2/B1)
- LIFR (LIF receptor subunit alpha)
- LRP5 (LDL receptor related protein 5)
- MTAP (methylthioadenosine phosphorylase)
- NOTCH2 (notch receptor 2)
- OCRL (OCRL inositol polyphosphate-5-phosphatase)
- PTH1R (parathyroid hormone 1 receptor)
- RB1 (RB transcriptional corepressor 1)
- SLC4A1 (solute carrier family 4 member 1 (Diego blood group))
- SMPD1 (sphingomyelin phosphodiesterase 1)
- TP53 (tumor protein p53)
- TYROBP (transmembrane immune signaling adaptor TYROBP)
- UROS (uroporphyrinogen III synthase)
- VCP (valosin containing protein)
- TNFRSF11A (TNF receptor superfamily member 11a)
- PLOD3 (procollagen-lysine,2-oxoglutarate 5-dioxygenase 3)
- SLC7A7 (solute carrier family 7 member 7)
- TCIRG1 (T cell immune regulator 1, ATPase H+ transporting V0 subunit a3)
- CHEK2 (checkpoint kinase 2)
- GNPTAB (N-acetylglucosamine-1-phosphate transferase subunits alpha and beta)
- CTC1 (CST telomere replication complex component 1)
- B3GALT6 (beta-1,3-galactosyltransferase 6)
- IFITM5 (interferon induced transmembrane protein 5)

Score below 0.1, mostly text-mined (1):
GREM1

Disease: Pathological fracture
UMLS: C0016663
